Organism: Homo sapiens
Source: Gene Ontology annotations
Aspect: biological process
Evidence codes: IEA electronic annotation

Genes annotated directly (1):
- STAP1 (signal transducing adaptor family member 1): involved in, IEA

GO term: negative regulation of microglial cell migration
Any process that stops, prevents or reduces the frequency, rate or extent of microglial cell migration.
Identifier: GO:1904140
Synonyms: down regulation of microglial cell migration; down-regulation of microglial cell migration; downregulation of microglial cell migration
Parent terms: is a negative regulation of glial cell migration; is a regulation of microglial cell migration; is a negative regulation of macrophage migration
Regulates: negatively regulates microglial cell migration
